# regulation of establishment of protein localization (GO:0070201)

Organism: Caenorhabditis elegans
Source: WormEnrichr library GO Biological Process AutoRIF Predicted zscore
Set type: genes predicted for the term from their co-expression with genes already linked to it

Genes (200):
cnt-2, sop-3, nos-3, nsy-1, panl-3, pis-1, mtm-3, unc-34, mec-8, jmjd-2, C15C6.3, sup-17, elks-1, pqe-1, hex-3, scd-1, dock-11, lin-36, tres-1, wshc-2, ssl-1, scc-3, mask-1, smc-3, npp-8,
mel-11, M106.2, egrh-3, citk-1, npp-7, gck-4, gei-4, ima-3, pigw-1, hda-4, Y48G1C.8, rbm-26, hrpu-1, tsct-2, alg-2, zfh-2, ntl-4, top-2, dpy-21, pqn-15, larp-5, lron-11, rga-9, icp-1, daf-5,
toe-4, szy-20, pqn-20, gei-8, col-99, hmp-2, cdc-25.2, T09B4.5, B0511.12, Y79H2A.3, smk-1, maco-1, mcd-1, gpb-1, tlk-1, csk-1, chd-7, daf-1, spat-3, unc-84, spc-1, pod-1, vps-15, cpt-1, sam-10,
cya-1, ptp-3, sel-8, unc-33, kin-4, pqn-65, F56C9.10, tam-1, sid-3, mrck-1, asd-1, taf-6.2, mig-38, let-711, ani-1, sma-9, dcap-2, cnk-1, src-1, arid-1, pkn-1, mbk-2, lin-59, srgp-1, lit-1,
tbc-13, tol-1, set-26, atx-2, xpo-1, snrp-200, zoo-1, fnip-2, unc-71, sur-2, bltp-2, num-1, zag-1, ret-1, wnk-1, skn-1, crb-1, rga-4, efn-4, aat-3, egl-27, hmr-1, dlg-1, swsn-7, bris-1,
wve-1, miz-1, let-526, unc-11, fmil-1, F41H10.3, snf-6, pygo-1, Y50D7A.8, swsn-1, vps-50, dhhc-8, hrpr-1, unc-26, max-2, B0353.1, unc-40, trcs-2, dot-1.1, lat-1, lin-66, zfp-1, afd-1, cam-1, vab-1,
dip-2, pqn-59, Y75B8A.6, gls-1, sup-26, plx-1, coh-1, dpy-28, attf-3, Y77E11A.7, ama-1, pcf-11, sea-2, mab-20, tmem-131, pfs-2, let-92, ntl-9, R04E5.8, dgn-1, ntl-3, ztf-6, sec-16A.2, cbp-1, mys-2,
gap-3, ZK524.4, rab-11.1, pqn-41, ten-1, grk-1, pqn-87, ppm-1.D, set-16, Y54G2A.26, mep-1, ebax-1, sumv-1, jac-1, mtm-10, unc-51, Y39G10AR.11, nhl-2, K10C3.4, T04C9.1, myrf-2, fzr-1, ccr-4, hda-1, gld-4
